# swine influenza

Organism: Danio rerio
Source: Alliance of Genome Resources disease annotations
Evidence codes: IEA electronic annotation

An influenza that results in infection located in respiratory tract of pigs and humans, has material basis in Influenza C virus (Gammainfluenzavirus influenzae), or has material basis in Influenza A virus (Alphainfluenzavirus influenzae) including subtypes (H1N1, H1N2, H3N1, H3N2, and H2N3), which are transmitted by direct contact with infected pigs. The infection in humans has symptom fever, has symptom lethargy, has symptom lack of appetite, has symptom coughing, has symptom runny nose, has symptom sore throat, has symptom nausea, has symptom vomiting, and has symptom diarrhea.

Associated genes (2):
- pik3cg (phosphatidylinositol-4,5-bisphosphate 3-kinase, catalytic subunit gamma): implicated via orthology, IEA based on PIK3CG (Hsa)
- aicda (activation induced cytidine deaminase): marker via orthology, IEA based on AICDA (Hsa)

Identifier: DOID:0050211
Parent terms: is a influenza
